Organism: Homo sapiens
Source: Harmonizome dataset DISEASES Curated Gene-Disease Association Evidence Scores
Set type: disease
Association: gene-disease associations by integrating evidence from manual literature curation
Measurement: association by literature curation

Genes (7):
- ACSL4 (acyl-CoA synthetase long chain family member 4)
- SLC4A1 (solute carrier family 4 member 1 (Diego blood group))
- ANK1 (ankyrin 1)
- EPB41 (erythrocyte membrane protein band 4.1)
- SPTB (spectrin beta, erythrocytic)
- KCNE5 (potassium voltage-gated channel subfamily E regulatory subunit 5)
- SPTA1 (spectrin alpha, erythrocytic 1)

Gene list: hereditary elliptocytosis
A hematopoietic system disease characterized by oval or elliptical red blood cells, slight or absent hemolysis with little or no anemia; splenomegaly is often present. (Human Disease Ontology, DOID_2373)
